Organism: Homo sapiens
Source: Gene Ontology annotations
Aspect: molecular function
Evidence codes: IEA electronic annotation

Genes annotated directly (3):
- STXBP1 (syntaxin binding protein 1): enables, IEA
- SYT1 (synaptotagmin 1): enables, IEA
- CPLX2 (complexin 2): enables, IEA

GO term: vesicle membrane tethering activity
A membrane-membrane adaptor activity that provides the first point of contact and physically bridges the vesicle membrane and its target membrane prior to vesicle docking and fusion.
Identifier: GO:7770062
Synonyms: vesicle membrane tether activity; vesicle tethering activity
Parent terms: is a membrane-membrane adaptor activity
